Organism: Xenopus tropicalis
Source: Gene Ontology annotations
Aspect: biological process
Evidence codes: IBA biological aspect of ancestor; IEA electronic annotation

Genes annotated directly (2):
- rce1 (Ras converting CAAX endopeptidase 1): acts upstream of or within, IEA
- zmpste24 (zinc metallopeptidase STE24): acts upstream of or within, IEA | involved in, IBA

GO term: CAAX-box protein processing
The second process in a series of specific posttranslational modifications to the CAAX box region of CAAX box proteins, in which the last three amino acids of the protein (AAX) are removed by proteolysis.
Identifier: GO:0071586
Parent terms: is a protein processing; part of CAAX-box protein maturation
